microRNA set: NONMMUG011999
Species: Mus musculus
Database: miEAA, NPInter precursor

microRNAs (1):
- mmu-mir-145a
